NONHSAG032295
Homo sapiens, miEAA, NPInter mature

microRNAs (2):
hsa-miR-331-3p, hsa-miR-125a-3p
